# HP_CHOLESTATIC_LIVER_DISEASE

Organism: Homo sapiens
Source: MSigDB 2026.2.Hs, Human Phenotype Ontology

Cholestatic liver disease

Members (20):
- AK2 (adenylate kinase 2)
- AMACR (alpha-methylacyl-CoA racemase)
- DHCR7 (7-dehydrocholesterol reductase)
- DNASE2 (deoxyribonuclease 2, lysosomal)
- EPCAM (epithelial cell adhesion molecule)
- HADHA (hydroxyacyl-CoA dehydrogenase trifunctional multienzyme complex subunit alpha)
- HSD3B7 (hydroxy-delta-5-steroid dehydrogenase, 3 beta- and steroid delta-isomerase 7)
- NEK8 (NIMA related kinase 8)
- NEUROG3 (neurogenin 3)
- NOTCH2 (notch receptor 2)
- NPHP3 (nephrocystin 3)
- PRF1 (perforin 1)
- SHPK (sedoheptulokinase)
- STX11 (syntaxin 11)
- STXBP2 (syntaxin binding protein 2)
- UNC13D (unc-13 homolog D)
- VIPAS39 (VPS33B interacting protein, apical-basolateral polarity regulator, spe-39 homolog)
- VMA22 (vacuolar ATPase assembly factor VMA22)
- VPS33B (VPS33B late endosome and lysosome associated)
- YARS1 (tyrosyl-tRNA synthetase 1)

Exact source: HP:0002611
